Regulator: Zscan21 (zinc finger and SCAN domain containing 21)
Species: Mus musculus
Database: RegNetwork

Targets (1):
Pml
